# ZBTB14 (zinc finger and BTB domain containing 14) (part 3 of 3)

Organism: Homo sapiens
Source: TFLink, small- and large-scale evidence

Targets, continued:
RABAC1, RABEP1, RABGAP1L, RABGEF1, RABGGTA, RABL2A, RABL2B, RABL6, RAC1, RAC3, RACGAP1, RAD1, RAD17, RAD23A, RAD23B, RAD50, RAD51, RAD51D, RAD52, RAD54L, RAD9A, RAD9B, RADIL, RADX, RAE1,
RAF1, RAG1, RAI1, RAI14, RAI2, RALB, RALBP1, RALGAPA2, RALGDS, RALGPS1, RALGPS2, RALY, RAMP1, RAMP2, RAN, RANBP1, RANBP17, RANBP3, RANBP9, RANGAP1, RAP1A, RAP1B, RAP1GAP, RAP1GAP2, RAP2A,
RAP2B, RAP2C, RAPGEF2, RAPGEF4, RAPGEF5, RAPGEF6, RAPGEFL1, RAPH1, RARA, RARG, RARS2, RASA1, RASA3, RASAL2, RASD2, RASEF, RASGEF1A, RASGEF1B, RASGEF1C, RASGRF1, RASGRF2, RASGRP1, RASGRP2, RASIP1, RASL10A,
RASL10B, RASL11A, RASL11B, RASSF1, RASSF3, RASSF4, RASSF5, RASSF7, RASSF8, RAVER2, RB1, RBAK, RBAK-RBAKDN, RBBP4, RBBP5, RBBP6, RBBP7, RBBP8, RBBP9, RBFA, RBFOX2, RBFOX3, RBKS, RBL1, RBL2,
RBM14, RBM15, RBM15B, RBM17, RBM20, RBM24, RBM25, RBM26, RBM28, RBM3, RBM33, RBM34, RBM38, RBM4, RBM47, RBM4B, RBM6, RBM7, RBMS1, RBMS3, RBMX2, RBMXL1, RBPJ, RBPMS, RC3H1,
RCAN1, RCAN2, RCAN3, RCBTB1, RCC1, RCC2, RCCD1, RCE1, RCL1, RCN1, RCN2, RCOR1, RCOR2, RCOR3, RDH13, RDX, RECK, RECQL4, REEP1, REEP2, REEP3, REEP4, REEP5, REEP6, REL,
RELA, RELL2, RELN, RELT, REPIN1, REPS1, RER1, RERE, RESF1, REST, RET, RETREG1, RETREG2, RETREG3, REV1, REV3L, REX1BD, REXO4, RFC2, RFC3, RFC4, RFC5, RFESD, RFFL, RFK,
RFLNA, RFNG, RFTN1, RFX1, RFX2, RFX3, RFX4, RFX5, RFX7, RFXAP, RGCC, RGL1, RGL2, RGMA, RGMB, RGS12, RGS19, RGS2, RGS20, RGS6, RGS7, RGS9, RGS9BP, RHBDD1, RHBDD2,
RHBDD3, RHBDF1, RHBDF2, RHBDL3, RHCE, RHEB, RHOA, RHOBTB1, RHOBTB2, RHOBTB3, RHOF, RHOQ, RHOT1, RHOT2, RHPN1, RHPN2, RIBC1, RIC1, RIC3, RIC8A, RIC8B, RICTOR, RIF1, RILP, RILPL1,
RIMKLB, RIMS1, RIMS2, RIMS4, RIN3, RIOX2, RIPK2, RIPK4, RIPOR1, RIPOR2, RIPPLY2, RITA1, RLF, RLIG1, RMC1, RMDN2, RMDN3, RMND5B, RMP64, RNASE11, RNASE4, RNASEH2A, RNASEH2B, RNASEH2C, RNASET2,
RND3, RNF103, RNF11, RNF113A, RNF115, RNF123, RNF126, RNF130, RNF135, RNF138, RNF14, RNF141, RNF144A, RNF144B, RNF145, RNF146, RNF149, RNF150, RNF152, RNF157, RNF166, RNF167, RNF168, RNF170, RNF180,
RNF182, RNF187, RNF19A, RNF19B, RNF2, RNF208, RNF213, RNF214, RNF215, RNF216, RNF217, RNF220, RNF227, RNF24, RNF32, RNF34, RNF38, RNF4, RNF40, RNF44, RNFT1, RNFT2, RNH1, RNMT, RNPEP,
RNPEPL1, RNPS1, RO60, ROBO1, ROBO2, ROBO3, ROCK1, ROCK2, ROGDI, ROM1, ROMO1, ROPN1L, ROR1, ROR2, RORA, RP9, RPA1, RPA2, RPAIN, RPAP2, RPAP3, RPF2, RPIA, RPL10, RPL13A,
RPL14, RPL15, RPL21, RPL22L1, RPL26, RPL26L1, RPL27, RPL3, RPL31, RPL35, RPL36, RPL37, RPL37A, RPL6, RPLP0, RPLP2, RPN1, RPN2, RPP21, RPP25L, RPP40, RPRD2, RPS15, RPS17, RPS19,
RPS2, RPS21, RPS29, RPS3, RPS4X, RPS5, RPS6KA1, RPS6KA2, RPS6KA3, RPS6KA4, RPS6KA5, RPS6KB2, RPS6KL1, RPS8, RPUSD1, RRAGC, RRAGD, RRAS, RRAS2, RRBP1, RREB1, RRM2, RRM2B, RRP1, RRP12,
RRP1B, RRP36, RRP7A, RRP8, RSAD1, RSAD2, RSBN1, RSBN1L, RSPH1, RSPH14, RSPH3, RSPO1, RSPO2, RSPO3, RSPO4, RSPRY1, RSRP1, RTEL1, RTF2, RTKN, RTKN2, RTL10, RTL5, RTL6, RTL8A,
RTN1, RTN3, RTN4, RTN4IP1, RTN4R, RTN4RL2, RUBCN, RUBCNL, RUFY1, RUFY3, RUNDC1, RUNDC3B, RUNX1, RUNX1T1, RUNX2, RUNX3, RUSC1, RUSC2, RWDD1, RWDD2A, RWDD4, RXRA, RXYLT1, RYBP, RYK,
RYR3, S100A10, S100A11, S100PBP, S1PR2, S1PR5, SAC3D1, SACK1B, SACK1G, SACM1L, SAE1, SAFB, SAFB2, SALL1, SAMD10, SAMD11, SAMD14, SAMD15, SAMD3, SAMD4A, SAMD4B, SAMD5, SAMHD1, SAMM50, SANBR,
SAP130, SAP30, SAP30L, SAR1A, SARAF, SARM1, SATB1, SATB2, SAV1, SAXO1, SAXO2, SAXO5, SAYSD1, SBDS, SBF1, SBF2, SBK1, SBNO1, SC5D, SCAF1, SCAF11, SCAF4, SCAF8, SCAI, SCAMP1,
SCAMP4, SCAMP5, SCAND1, SCAND3, SCAP, SCAPER, SCARA3, SCARB1, SCARB2, SCARF2, SCD, SCD5, SCIN, SCLY, SCMH1, SCML1, SCML2, SCN1B, SCN3B, SCN4B, SCN5A, SCN8A, SCN9A, SCO1, SCO2,
SCP2, SCRIB, SCRN3, SCUBE1, SCUBE2, SCUBE3, SDC1, SDC2, SDC4, SDCBP, SDF2L1, SDF4, SDHA, SDHAF1, SDHAF2, SDHAF3, SDK1, SDK2, SDR39U1, SEC13, SEC14L1, SEC16A, SEC22A, SEC22C, SEC23B,
SEC24A, SEC24B, SEC24D, SEC31A, SEC61A1, SEC61A2, SEC62, SEC63, SECISBP2, SEH1L, SEL1L2, SELENOF, SELENOO, SELENOS, SELENOW, SEMA3C, SEMA3D, SEMA3F, SEMA4B, SEMA4C, SEMA4D, SEMA4F, SEMA5B, SEMA6A, SEMA6C,
SEMA6D, SEMA7A, SENP3, SENP5, SENP6, SENP8, SEPHS1, SEPTIN1, SEPTIN10, SEPTIN11, SEPTIN2, SEPTIN3, SEPTIN4, SEPTIN5, SEPTIN8, SEPTIN9, SERBP1, SERF2, SERGEF, SERINC1, SERINC2, SERINC5, SERP1, SERP2, SERPINB1,
SERPINB6, SERPINE2, SERTAD2, SERTAD3, SERTAD4, SERTM1, SESN1, SESTD1, SET, SETBP1, SETD1B, SETD2, SETD4, SETD5, SETD6, SETD7, SETD9, SETDB2, SETMAR, SEZ6, SEZ6L, SEZ6L2, SF1, SF3A1, SF3A2,
SF3B1, SF3B2, SFI1, SFMBT1, SFMBT2, SFR1, SFRP1, SFSWAP, SFT2D2, SFTPC, SFXN1, SFXN2, SFXN4, SFXN5, SGCB, SGF29, SGK1, SGK3, SGMS1, SGMS2, SGO2, SGPL1, SGPP1, SGSH, SGSM1,
SGSM2, SH2B1, SH2D3C, SH2D4A, SH2D5, SH2D6, SH2D7, SH3BGRL2, SH3BGRL3, SH3BP2, SH3BP4, SH3BP5, SH3GL1, SH3GL2, SH3GL3, SH3GLB1, SH3KBP1, SH3PXD2A, SH3PXD2B, SH3RF1, SH3RF3, SH3YL1, SHANK2, SHARPIN, SHB,
SHC1, SHC2, SHC4, SHH, SHISA2, SHISA3, SHISA5, SHISA8, SHISAL2B, SHKBP1, SHLD2, SHMT1, SHPRH, SHQ1, SHROOM1, SHROOM3, SHTN1, SIAH1, SIDT1, SIDT2, SIGMAR1, SIK2, SIL1, SIM1, SIM2,
SIMC1, SIN3A, SINHCAF, SIPA1, SIPA1L1, SIPA1L3, SIRAL2, SIRPA, SIRT1, SIRT2, SIRT5, SIRT6, SIRT7, SIVA1, SIX1, SIX2, SIX4, SIX5, SKA3, SKI, SKIC2, SKIC8, SKIDA1, SKIL, SKOR1,
SKP1, SKP2, SLAIN1, SLAIN2, SLBP, SLC10A3, SLC10A4, SLC10A7, SLC11A2, SLC12A2, SLC12A4, SLC12A6, SLC12A7, SLC12A9, SLC15A4, SLC16A1, SLC16A10, SLC16A11, SLC16A12, SLC16A14, SLC16A2, SLC16A6, SLC16A7, SLC16A9, SLC19A1,
SLC1A1, SLC1A2, SLC1A4, SLC1A6, SLC20A1, SLC20A2, SLC22A15, SLC22A17, SLC22A23, SLC22A31, SLC22A4, SLC22A5, SLC23A2, SLC24A1, SLC24A3, SLC24A4, SLC25A1, SLC25A10, SLC25A11, SLC25A12, SLC25A13, SLC25A15, SLC25A16, SLC25A19, SLC25A21,
SLC25A22, SLC25A23, SLC25A24, SLC25A25, SLC25A28, SLC25A29, SLC25A3, SLC25A30, SLC25A32, SLC25A33, SLC25A36, SLC25A37, SLC25A39, SLC25A4, SLC25A40, SLC25A42, SLC25A48, SLC25A5, SLC25A51, SLC25A6, SLC26A11, SLC26A2, SLC26A5, SLC26A6, SLC27A1,
SLC27A2, SLC27A3, SLC27A4, SLC27A6, SLC29A1, SLC29A2, SLC2A11, SLC2A13, SLC2A4RG, SLC2A6, SLC2A8, SLC30A1, SLC30A10, SLC30A3, SLC30A4, SLC30A5, SLC30A7, SLC31A1, SLC31A2, SLC32A1, SLC33A2, SLC35A1, SLC35A3, SLC35A4, SLC35A5,
SLC35B2, SLC35B4, SLC35C1, SLC35D1, SLC35D2, SLC35D3, SLC35E1, SLC35E2B, SLC35E3, SLC35E4, SLC35F1, SLC35F2, SLC35F3, SLC35F5, SLC35F6, SLC35G1, SLC35G2, SLC36A4, SLC37A1, SLC38A2, SLC38A4, SLC38A9, SLC39A1, SLC39A13, SLC39A14,
SLC39A6, SLC39A8, SLC3A2, SLC40A1, SLC41A1, SLC41A2, SLC41A3, SLC43A1, SLC43A2, SLC44A1, SLC44A3, SLC46A1, SLC47A1, SLC49A4, SLC4A11, SLC4A2, SLC4A3, SLC4A4, SLC4A7, SLC50A1, SLC52A2, SLC5A3, SLC5A6, SLC60A1, SLC66A1,
SLC66A2, SLC66A3, SLC67A2, SLC68A1, SLC6A1, SLC6A11, SLC6A12, SLC6A15, SLC6A2, SLC6A6, SLC71A1, SLC71A2, SLC75A1, SLC7A1, SLC7A2, SLC7A5, SLC7A6, SLC7A6OS, SLC8A1, SLC9A2, SLC9A5, SLC9A6, SLC9A7, SLC9A8, SLC9B1,
SLC9B2, SLCO3A1, SLCO4A1, SLCO5A1, SLF2, SLIT1, SLIT2, SLIT3, SLITRK5, SLK, SLMAP, SLTM, SLX4, SLX9, SMAD1, SMAD3, SMAD4, SMAD5, SMAD6, SMAD7, SMAD9, SMAGP, SMAP1, SMARCA2, SMARCA4,
SMARCAD1, SMARCB1, SMARCC1, SMARCC2, SMARCD2, SMARCD3, SMARCE1, SMC1A, SMC3, SMC5, SMCHD1, SMCO4, SMCR8, SMDT1, SMG1, SMG6, SMG7, SMG9, SMIM10L2A, SMIM10L2B, SMIM13, SMIM14, SMIM19, SMIM29, SMIM30,
SMIM32, SMIM43, SMIM7, SMKR1, SMO, SMOC2, SMPD1, SMPD2, SMPD4, SMS, SMTNL2, SMUG1, SMURF1, SMURF2, SMYD2, SMYD3, SMYD4, SMYD5, SNAI1, SNAI2, SNAI3, SNAP23, SNAP29, SNAP47, SNAP91,
SNAPC1, SNAPC2, SNAPC3, SNAPC4, SNAPIN, SNCAIP, SNCB, SND1, SNED1, SNF8, SNN, SNRK, SNRNP25, SNRNP70, SNRPA, SNRPA1, SNRPD1, SNRPD3, SNRPG, SNTB1, SNTB2, SNTG2, SNU13, SNUPN, SNX10,
SNX11, SNX12, SNX13, SNX17, SNX18, SNX19, SNX2, SNX22, SNX24, SNX25, SNX27, SNX3, SNX30, SNX33, SNX6, SNX7, SNX8, SNX9, SOAT1, SOBP, SOCS2, SOCS3, SOCS4, SOCS5, SOCS6,
SOCS7, SOD1, SOD2, SON, SORBS1, SORBS3, SORCS1, SORCS2, SORCS3, SORL1, SORT1, SOS1, SOS2, SOWAHA, SOWAHC, SOX12, SOX13, SOX21, SOX30, SOX7, SOX8, SOX9, SP1, SP3, SP4,
SP5, SP8, SP9, SPACA6, SPACA9, SPAG1, SPAG16, SPAG4, SPAG5, SPAG9, SPART, SPAST, SPATA1, SPATA13, SPATA18, SPATA20, SPATA2L, SPATA33, SPATA6, SPATA6L, SPATA7, SPATS2, SPCS1, SPCS3, SPECC1,
SPECC1L, SPEN, SPESP1, SPG21, SPG7, SPHK1, SPHK2, SPICE1, SPIDR, SPIN1, SPINDOC, SPINT1, SPINT2, SPIRE1, SPIRE2, SPOCK1, SPOCK3, SPON1, SPOP, SPOPL, SPOUT1, SPPL2B, SPPL3, SPRED1, SPRED2,
SPRING, SPRTN, SPRY1, SPRY2, SPRY4, SPRYD3, SPRYD4, SPRYD7, SPSB1, SPSB3, SPSB4, SPTAN1, SPTB, SPTBN1, SPTBN4, SPTSSA, SPTY2D1, SPX, SQLE, SQSTM1, SRC, SRCAP, SRCIN1, SRD5A1, SRD5A3,
SREBF1, SREBF2, SREK1, SRF, SRGAP1, SRGAP2B, SRGAP3, SRI, SRM, SRPK1, SRPK2, SRPRA, SRR, SRRD, SRRM1, SRRM3, SRRM5, SRRT, SRSF1, SRSF10, SRSF11, SRSF2, SRSF3, SRSF4, SRSF5,
SRSF6, SRSF7, SRSF9, SS18, SS18L2, SSB, SSBP1, SSBP2, SSBP3, SSBP4, SSC4D, SSH1, SSH2, SSH3, SSNA1, SSPN, SSR4, SSRP1, SSTR2, SSU72, SSX2IP, ST13, ST3GAL1, ST3GAL2, ST3GAL3,
ST3GAL4, ST3GAL5, ST3GAL6, ST6GAL1, ST6GAL2, ST6GALNAC2, ST6GALNAC3, ST6GALNAC4, ST6GALNAC5, ST6GALNAC6, ST7L, ST8SIA1, ST8SIA2, ST8SIA4, ST8SIA6, STAC, STAG1, STAG2, STAG3, STAM2, STAP2, STARD13, STARD3, STARD3NL, STARD5,
STARD6, STARD7, STARD9, STAT1, STAT5B, STAU2, STC2, STEAP1, STEAP2, STIL, STIM1, STIM2, STIMATE, STIMATE-MUSTN1, STK10, STK11, STK17A, STK17B, STK24, STK25, STK32C, STK35, STK38, STK38L, STK4,
STKLD1, STMN1, STMN3, STMND1, STMP1, STOML1, STON2, STOX1, STOX2, STRADA, STRADB, STRBP, STRN, STRN4, STT3A, STT3B, STUB1, STX10, STX11, STX12, STX16, STX16-NPEPL1, STX18, STX2, STX3,
STX4, STXBP1, STXBP5, STXBP5L, STXBP6, SUB1, SUCO, SUGP1, SUGP2, SUGT1, SULF2, SULT4A1, SUMF1, SUMO2, SUMO3, SUN1, SUPT3H, SUPT4H1, SURF1, SURF2, SURF4, SUSD4, SUSD5, SUV39H2, SUZ12,
SV2B, SV2C, SVBP, SVEP1, SVIL, SVOP, SVOPL, SYAP1, SYBU, SYCE2, SYCE3, SYCP2, SYCP2L, SYDE1, SYDE2, SYK, SYMPK, SYN1, SYN2, SYN3, SYNC, SYNCRIP, SYNDIG1L, SYNE1, SYNE2,
SYNE4, SYNGAP1, SYNGR1, SYNGR2, SYNGR3, SYNGR4, SYNJ2, SYNM, SYNRG, SYP, SYPL1, SYPL2, SYT12, SYT14, SYT17, SYT2, SYT5, SYT6, SYT7, SYT9, SYTL2, SYVN1, SZRD1, TAB1, TAB2,
TAC1, TACC1, TACC2, TACC3, TACO1, TADA1, TADA2B, TADA3, TAF10, TAF12, TAF1B, TAF4, TAF4B, TAF5L, TAF6L, TAF8, TAF9, TAFA2, TAFA4, TAFAZZIN, TALDO1, TAMM41, TANC1, TANGO2, TANGO6,
TAOK1, TAOK2, TAOK3, TAP1, TAPT1, TARDBP, TARS3, TASOR, TASOR2, TATDN1, TATDN2, TATDN3, TAX1BP3, TBC1D10A, TBC1D10B, TBC1D12, TBC1D13, TBC1D14, TBC1D15, TBC1D16, TBC1D20, TBC1D22A, TBC1D24, TBC1D2B, TBC1D30,
TBC1D32, TBC1D4, TBC1D5, TBC1D7, TBC1D8, TBC1D9B, TBCA, TBCB, TBCC, TBCCD1, TBCD, TBK1, TBL1XR1, TBL2, TBL3, TBPL1, TBX18, TBX2, TBX20, TBX3, TBX6, TBXAS1, TBXT, TC2N, TCAIM,
TCEA1, TCEA2, TCEANC, TCEANC2, TCERG1, TCF12, TCF19, TCF25, TCF4, TCF7, TCF7L1, TCF7L2, TCHP, TCOF1, TCP11L1, TCP11L2, TCTA, TDH, TDP1, TDP2, TDRD3, TDRD7, TEAD1, TEAD2, TEAD3,
TEAD4, TECPR1, TECR, TEDC1, TEDC2, TEF, TELO2, TENM3, TENM4, TENT4A, TENT4B, TENT5A, TERF2, TES, TESC, TESK1, TESK2, TET2, TET3, TEX10, TEX2, TEX22, TEX261, TEX264, TEX30,
TEX38, TEX9, TFAP2A, TFAP2C, TFAP4, TFCP2L1, TFDP1, TFDP2, TFEB, TFG, TFPI2, TFRC, TGDS, TGFA, TGFB1I1, TGFB2, TGFBR1, TGFBR2, TGFBR3, TGFBR3L, TGFBRAP1, TGIF1, TGIF2, TGIF2-RAB5IF, TGOLN2,
TGS1, THADA, THAP1, THAP12, THAP3, THAP4, THAP7, THAP8, THAP9, THBS1, THBS3, THEM4, THEM6, THNSL1, THNSL2, THOC1, THOC6, THOC7, THOP1, THRA, THRAP3, THRB, THSD1, THSD4, THTPA,
THUMPD2, THYN1, TIAM1, TIAM2, TICAM1, TICAM2, TICRR, TIFA, TIGAR, TIGD1, TIGD2, TIGD3, TIGD5, TIGD7, TIMCC, TIMELESS, TIMM10B, TIMM13, TIMM21, TIMM22, TIMM29, TIMM44, TIMM50, TIPARP, TIPE3,
TIPIN, TIRAP, TJP1, TJP2, TK2, TLCD1, TLCD3A, TLCD3B, TLE1, TLE2, TLE3, TLE4, TLE5, TLK1, TLL1, TLL2, TLN1, TLN2, TLNRD1, TLR5, TLX3, TM2D2, TM2D3, TM6SF1, TM7SF2,
TM7SF3, TM9SF1, TM9SF3, TMBIM1, TMBIM6, TMC7, TMCC1, TMCC2, TMCC3, TMCO1, TMCO4, TMED1, TMED2, TMED3, TMED4, TMED5, TMED7, TMED9, TMEFF2, TMEM101, TMEM106B, TMEM106C, TMEM107, TMEM108, TMEM11,
TMEM115, TMEM116, TMEM117, TMEM120B, TMEM121, TMEM123, TMEM127, TMEM129, TMEM130, TMEM131, TMEM131L, TMEM132A, TMEM132B, TMEM132E, TMEM134, TMEM135, TMEM143, TMEM145, TMEM147, TMEM14B, TMEM14C, TMEM150A, TMEM151A, TMEM154, TMEM158,
TMEM161A, TMEM164, TMEM165, TMEM168, TMEM17, TMEM170A, TMEM171, TMEM175, TMEM177, TMEM178B, TMEM179, TMEM179B, TMEM18, TMEM182, TMEM183A, TMEM184B, TMEM185A, TMEM185B, TMEM187, TMEM191B, TMEM200A, TMEM200B, TMEM200C, TMEM201, TMEM203,
TMEM214, TMEM219, TMEM221, TMEM222, TMEM230, TMEM231, TMEM237, TMEM243, TMEM245, TMEM248, TMEM25, TMEM250, TMEM254, TMEM255B, TMEM256, TMEM256-PLSCR3, TMEM258, TMEM259, TMEM263, TMEM266, TMEM268, TMEM38A, TMEM38B, TMEM39A, TMEM39B,
TMEM41A, TMEM41B, TMEM42, TMEM43, TMEM44, TMEM47, TMEM50A, TMEM50B, TMEM51, TMEM54, TMEM59, TMEM59L, TMEM60, TMEM62, TMEM63A, TMEM63B, TMEM64, TMEM65, TMEM68, TMEM70, TMEM74, TMEM74B, TMEM80, TMEM9, TMEM97,
TMEM98, TMOD1, TMOD2, TMOD3, TMPO, TMPPE, TMSB10, TMTC1, TMTC2, TMUB1, TMX3, TNC, TNFAIP1, TNFAIP3, TNFAIP8, TNFRSF10B, TNFRSF10D, TNFRSF11A, TNFRSF19, TNFSF12, TNIK, TNIP1, TNIP2, TNK2, TNPO1,
TNPO2, TNRC18, TNRC6B, TNRC6C, TNS3, TOB1, TOB2, TOE1, TOLLIP, TOM1L1, TOMM20, TOMM22, TOMM34, TOMM6, TOMM70, TONSL, TOP2B, TOP3A, TOP6BL, TOR1A, TOR1AIP1, TOR1B, TOR2A, TOR3A, TOX,
TOX2, TOX3, TP53BP1, TP53BP2, TP53I11, TP53I13, TP53INP1, TP53INP2, TP53TG5, TP73, TPD52, TPD52L1, TPD52L2, TPGS2, TPI1, TPK1, TPM1, TPM4, TPMT, TPP2, TPPP, TPRA1, TPRN, TPST1, TPST2,
TPT1, TRABD, TRABD2B, TRADD, TRAF2, TRAF3, TRAF4, TRAF5, TRAF6, TRAF7, TRAIP, TRAK1, TRAK2, TRAM1, TRAM2, TRAP1, TRAPPC1, TRAPPC10, TRAPPC11, TRAPPC12, TRAPPC14, TRAPPC2, TRAPPC2B, TRAPPC2L, TRAPPC3,
TRAPPC5, TRAPPC9, TRDMT1, TRERF1, TREX1, TRIAP1, TRIB1, TRIB2, TRIB3, TRIM11, TRIM13, TRIM14, TRIM24, TRIM25, TRIM26, TRIM27, TRIM28, TRIM3, TRIM33, TRIM35, TRIM36, TRIM37, TRIM39, TRIM4, TRIM44,
TRIM45, TRIM47, TRIM52, TRIM59, TRIM65, TRIM67, TRIM7, TRIM71, TRIM8, TRIM9, TRIO, TRIOBP, TRIP12, TRIP13, TRIR, TRMT1, TRMT11, TRMT112, TRMT2A, TRMT61A, TRMT61B, TRMT9B, TRMU, TRNAU1AP, TRNP1,
TRNT1, TROAP, TRPA1, TRPC1, TRPC3, TRPC4AP, TRPM6, TRPM7, TRPS1, TRRAP, TRUB1, TRUB2, TSACC, TSC2, TSC22D1, TSC22D3, TSEN15, TSEN2, TSEN34, TSEN54, TSFM, TSG101, TSGA10, TSHZ1, TSHZ2,
TSHZ3, TSKU, TSLIG1, TSLIG3C, TSN, TSNARE1, TSNAX, TSNAX-DISC1, TSPAN10, TSPAN11, TSPAN12, TSPAN14, TSPAN15, TSPAN18, TSPAN3, TSPAN31, TSPAN33, TSPAN4, TSPAN5, TSPAN7, TSPAN9, TSR1, TSR3, TSSC4, TST,
TSTD2, TSTD3P, TTBK1, TTC12, TTC19, TTC28, TTC3, TTC33, TTC38, TTC39A, TTC39C, TTC6, TTC7A, TTC9B, TTC9C, TTF2, TTL, TTLL11, TTLL12, TTLL3, TTLL4, TTLL6, TTLL7, TTPA, TTPAL,
TTYH2, TTYH3, TUB, TUBA1B, TUBA1C, TUBA8, TUBB, TUBB2A, TUBB2B, TUBB3, TUBB4A, TUBB6, TUBD1, TUBG1, TUBG2, TUBGCP2, TUBGCP3, TUBGCP5, TUBGCP6, TUFM, TUFT1, TULP3, TULP4, TUNAR, TUSC3,
TUT4, TUT7, TWF1, TWF2, TWIST1, TWSG1, TXLNA, TXLNB, TXN, TXNDC11, TXNDC12, TXNDC15, TXNDC16, TXNDC17, TXNDC5, TXNDC9, TXNL4A, TXNRD1, TYK2, TYMS, TYRO3, TZMP1, U2AF1L4, U2AF2, U2SURP,
UACA, UAP1, UAP1L1, UBA2, UBA6, UBAC1, UBAC2, UBALD1, UBAP2L, UBB, UBC, UBE2B, UBE2D1, UBE2D2, UBE2D3, UBE2D4, UBE2E1, UBE2E2, UBE2E3, UBE2F, UBE2F-SCLY, UBE2G1, UBE2G2, UBE2H, UBE2I,
UBE2J1, UBE2J2, UBE2K, UBE2L5, UBE2L6, UBE2M, UBE2N, UBE2O, UBE2Q1, UBE2Q2, UBE2QL1, UBE2R2, UBE2S, UBE2T, UBE2V1, UBE2V2, UBE2Z, UBE3A, UBE3C, UBE3D, UBE4B, UBL3, UBL4A, UBL7, UBN1,
UBP1, UBQLN1, UBR4, UBR5, UBR7, UBTD1, UBTF, UBXN1, UBXN2A, UBXN2B, UBXN4, UBXN7, UCHL3, UCHL5, UCK1, UCKL1, UCP2, UFL1, UFSP1, UFSP2, UGCG, UGDH, UGGT2, UGT8, UHRF1,
UHRF2, UIMC1, ULBP1, ULBP2, ULK2, ULK3, ULK4, UNC45A, UNC50, UNC5A, UNC5B, UNC5C, UNC79, UNC93B1, UNK, UNKL, UPF1, UPP2, UQCC1, UQCC3, UQCC4, UQCC5, UQCC6, UQCR11, UQCRH,
URB1, URB2, URGCP, URGCP-MRPS24, URM1, UROS, USB1, USF1, USF2, USF3, USHBP1, USP1, USP10, USP11, USP12, USP13, USP14, USP15, USP18, USP20, USP22, USP24, USP25, USP28, USP31,
USP32, USP33, USP34, USP36, USP37, USP39, USP4, USP42, USP43, USP44, USP45, USP46, USP48, USP49, USP6NL, USP7, USP9X, USPL1, UST, UTP14A, UTP23, UTP3, UTP4, UTRN, UTS2B,
UVSSA, VAMP1, VAMP2, VAMP4, VANGL1, VANGL2, VAPA, VAPB, VARS1, VARS2, VASH1, VASH2, VASN, VASP, VAT1, VAV3, VAX1, VAX2, VCF1, VCP, VCPKMT, VDAC1, VDAC2, VDAC3, VEGFA,
VEGFC, VEPH1, VEZF1, VEZT, VGF, VGLL2, VGLL3, VGLL4, VHL, VIM, VIPR2, VKORC1, VKORC1L1, VLDLR, VMA21, VMA22, VMAC, VOPP1, VPS13A, VPS13C, VPS13D, VPS26A, VPS26B, VPS26C, VPS28,
VPS29, VPS35, VPS36, VPS37A, VPS37C, VPS4A, VPS4B, VPS53, VPS54, VPS8, VRK1, VRK3, VSIG10, VSIG10L, VSIG8, VSIR, VSNL1, VSTM2A, VSTM2B, VSTM4, VTA1, VTI1B, VTN, VWA1, VWA3B,
VWA5B2, VWA8, VWDE, WAC, WAPL, WASF1, WASF2, WASF3, WASHC4, WASL, WBP1, WBP4, WDCP, WDFY1, WDFY3, WDHD1, WDR1, WDR12, WDR17, WDR18, WDR20, WDR26, WDR27, WDR31, WDR33,
WDR37, WDR38, WDR41, WDR43, WDR45, WDR45B, WDR47, WDR5, WDR53, WDR54, WDR59, WDR6, WDR62, WDR70, WDR73, WDR81, WDR82, WDR87, WDR89, WDR90, WDR91, WDSUB1, WDTC1, WEE1, WFDC3,
WHR1, WIPF1, WIPF3, WIPI2, WIZ, WLS, WNK1, WNK2, WNK3, WNT10A, WNT10B, WNT11, WNT2, WNT2B, WNT3A, WNT4, WNT5A, WNT5B, WNT6, WNT7A, WNT7B, WNT9A, WNT9B, WRAP73, WRN,
WRNIP1, WSB2, WSCD1, WSCD2, WTAP, WTIP, WWC1, WWC2, WWP1, WWP2, WWTR1, XBP1, XK, XKR4, XKR5, XKR6, XPA, XPC, XPNPEP1, XPNPEP3, XPO1, XPO4, XPO5, XPO6, XPO7,
XPOT, XRCC1, XRCC2, XRCC3, XRCC5, XRN2, XXYLT1, XYLB, XYLT1, XYLT2, YAE1, YAF2, YAP1, YARS1, YBEY, YBX1, YBX3, YDJC, YEATS4, YES1, YIF1A, YIF1B, YIPF2, YIPF7, YJU2B,
YKT6, YLPM1, YME1L1, YPEL1, YPEL2, YPEL3, YPEL5, YRDC, YTHDC2, YTHDF2, YWHAE, YWHAG, YWHAH, YWHAQ, YWHAZ, YY1, YY1AP1, ZAR1L, ZBED1, ZBED3, ZBED4, ZBTB1, ZBTB10, ZBTB12, ZBTB14,
ZBTB16, ZBTB18, ZBTB20, ZBTB21, ZBTB24, ZBTB25, ZBTB35, ZBTB38, ZBTB39, ZBTB4, ZBTB40, ZBTB41, ZBTB42, ZBTB44, ZBTB46, ZBTB48, ZBTB7C, ZBTB8B, ZC2HC1C, ZC3H12A, ZC3H14, ZC3H15, ZC3H18, ZC3H6, ZC3H7A,
ZC3H7B, ZC3HAV1, ZCCHC14, ZCCHC2, ZCCHC24, ZCCHC7, ZCCHC8, ZCRB1, ZCWPW1, ZCWPW2, ZDHHC12, ZDHHC14, ZDHHC17, ZDHHC18, ZDHHC2, ZDHHC21, ZDHHC22, ZDHHC23, ZDHHC24, ZDHHC3, ZDHHC4, ZDHHC5, ZDHHC8, ZDHHC9, ZEB2,
ZFAND2A, ZFAND2B, ZFAND3, ZFAND4, ZFAND5, ZFAND6, ZFAT, ZFHX2, ZFHX3, ZFHX4, ZFP1, ZFP14, ZFP28, ZFP30, ZFP36, ZFP36L1, ZFP36L2, ZFP62, ZFP69, ZFP69B, ZFP82, ZFP90, ZFP91, ZFP91-CNTF, ZFPL1,
ZFPM2, ZFR, ZFTA, ZFTRAF1, ZFX, ZFYVE1, ZFYVE21, ZFYVE28, ZFYVE9, ZGPAT, ZGRF1, ZHX1, ZHX1-C8orf76, ZHX2, ZHX3, ZIC2, ZKSCAN2, ZKSCAN8, ZMAT1, ZMAT3, ZMIZ1, ZMIZ2, ZMPSTE24, ZMYM2, ZMYM3,
ZMYM4, ZMYM5, ZMYND11, ZMYND12, ZMYND15, ZNF10, ZNF114, ZNF12, ZNF133, ZNF143, ZNF146, ZNF169, ZNF174, ZNF18, ZNF181, ZNF184, ZNF185, ZNF189, ZNF197, ZNF214, ZNF217, ZNF219, ZNF221, ZNF224, ZNF229,
ZNF232, ZNF233, ZNF234, ZNF236, ZNF248, ZNF250, ZNF251, ZNF26, ZNF260, ZNF263, ZNF274, ZNF275, ZNF276, ZNF277, ZNF280B, ZNF280D, ZNF284, ZNF286A, ZNF286B, ZNF292, ZNF3, ZNF30, ZNF302, ZNF316, ZNF318,
ZNF319, ZNF32, ZNF324, ZNF324B, ZNF326, ZNF329, ZNF331, ZNF333, ZNF335, ZNF337, ZNF33A, ZNF34, ZNF341, ZNF343, ZNF346, ZNF354A, ZNF354B, ZNF354C, ZNF358, ZNF362, ZNF365, ZNF367, ZNF37A, ZNF382, ZNF383,
ZNF384, ZNF385A, ZNF394, ZNF395, ZNF397, ZNF398, ZNF408, ZNF41, ZNF410, ZNF414, ZNF420, ZNF423, ZNF425, ZNF428, ZNF436, ZNF438, ZNF443, ZNF445, ZNF446, ZNF449, ZNF45, ZNF451, ZNF460, ZNF461, ZNF462,
ZNF470, ZNF471, ZNF473, ZNF48, ZNF483, ZNF487, ZNF488, ZNF496, ZNF497, ZNF500, ZNF503, ZNF511, ZNF511-PRAP1, ZNF513, ZNF514, ZNF516, ZNF517, ZNF518A, ZNF521, ZNF524, ZNF527, ZNF529, ZNF540, ZNF544, ZNF546,
ZNF547, ZNF549, ZNF554, ZNF558, ZNF565, ZNF567, ZNF568, ZNF569, ZNF57, ZNF570, ZNF571, ZNF573, ZNF574, ZNF575, ZNF576, ZNF580, ZNF581, ZNF582, ZNF583, ZNF584, ZNF585B, ZNF589, ZNF592, ZNF593, ZNF594,
ZNF598, ZNF605, ZNF606, ZNF607, ZNF609, ZNF614, ZNF618, ZNF623, ZNF628, ZNF638, ZNF639, ZNF644, ZNF646, ZNF652, ZNF653, ZNF658, ZNF664, ZNF667, ZNF668, ZNF672, ZNF687, ZNF688, ZNF691, ZNF692, ZNF696,
ZNF697, ZNF70, ZNF703, ZNF704, ZNF706, ZNF71, ZNF710, ZNF711, ZNF721, ZNF736, ZNF74, ZNF740, ZNF746, ZNF747, ZNF75D, ZNF76, ZNF764, ZNF766, ZNF768, ZNF77, ZNF770, ZNF771, ZNF774, ZNF775, ZNF778,
ZNF780A, ZNF783, ZNF786, ZNF790, ZNF799, ZNF8, ZNF800, ZNF804A, ZNF821, ZNF829, ZNF837, ZNF84, ZNF843, ZNF850, ZNF852, ZNF853, ZNF860, ZNF865, ZNF879, ZNF891, ZNFX1, ZNHIT2, ZNHIT3, ZNRF1, ZNRF2,
ZNRF3, ZP3, ZRSR2, ZSCAN12, ZSCAN18, ZSCAN2, ZSCAN21, ZSCAN32, ZSCAN9, ZSWIM4, ZSWIM5, ZSWIM7, ZSWIM8, ZSWIM9, ZWINT, ZXDC, ZYG11A, ZYG11B, ZYX, ZZEF1, ZZZ3
